Organism: Homo sapiens
Source: Enrichr library BioPlex 2017
Set type: proteins that physically interact with the named protein or belong to its complex
Resource: http://bioplex.hms.harvard.edu/

Genes (24):
- SNRPE (small nuclear ribonucleoprotein polypeptide E)
- LSM6 (LSM6 homolog, U6 small nuclear RNA and mRNA degradation associated)
- ACTA2 (actin alpha 2, smooth muscle)
- ERMAP (erythroblast membrane associated protein (Scianna blood group))
- PNKD (PNKD metallo-beta-lactamase domain containing)
- SNRPN (small nuclear ribonucleoprotein polypeptide N)
- ACTBL2 (actin beta like 2)
- SNRPG (small nuclear ribonucleoprotein polypeptide G)
- NCKIPSD (NCK interacting protein with SH3 domain)
- CLK3 (CDC like kinase 3)
- GEMIN8 (gem nuclear organelle associated protein 8)
- STRN4 (striatin 4)
- SIGLECL1 (SIGLEC family like 1)
- SNRNP70 (small nuclear ribonucleoprotein U1 subunit 70)
- DDX20 (DEAD-box helicase 20)
- GEMIN7 (gem nuclear organelle associated protein 7)
- SNRPD1 (small nuclear ribonucleoprotein D1 polypeptide)
- SNRPF (small nuclear ribonucleoprotein polypeptide F)
- STRAP (serine/threonine kinase receptor associated protein)
- COMTD1 (catechol-O-methyltransferase domain containing 1)
- PRKAG2 (protein kinase AMP-activated non-catalytic subunit gamma 2)
- CHRM4 (cholinergic receptor muscarinic 4)
- GEMIN4 (gem nuclear organelle associated protein 4)
- GEMIN6 (gem nuclear organelle associated protein 6)

Set: SIP1
